# Nablus mask-like facial syndrome

Organism: Homo sapiens
Source: Enrichr library Rare Diseases AutoRIF ARCHS4 Predictions
Set type: genes associated with a disease
Resource: https://amp.pharm.mssm.edu/geneshot/

Genes (200):
AC006116.14, AC013461.1, ACTN2, ADAMTS9, ADPRHL1, AGL, ALPK2, ALPK3, AMHR2, ANKRD1, APOBEC2, ARHGAP42, ARHGAP5, ASB11, ASB2, ATP2A2, B4GALNT2, BIRC6, BLTP1, BTBD1, C10orf71, CACNA1C, CAND2, CASQ2, CCDC141,
CEP350, CFL2, CH17-472G23.4, CHRM2, CKMT2, CLIC5, CMYA5, CORIN, CORO6, CPT1B, CSRP3, CTNNA3, DENND5B, DES, DHH, DPY19L2P1, EXOC6B, FABP3, FATE1, FBN2, FBXO32, FBXO40, FHOD3, FILIP1, FITM1,
FRY, FYCO1, GATA5, GATA6, GJA3, GPD1L, HHATL, HIPK3, HMCN2, HRC, HSFX2, HSPB7, INHA, JPH2, KIAA0232, KIF13A, KLHL31, LAMA2, LDB3, LMOD1, LMOD2, LPP, LRRC10, LRRC2, MACF1,
MAGEB3, MALT1, MATR3, MB, MCC, MEF2A, MLIP, MYBPC3, MYH11, MYH6, MYH7, MYL3, MYL4, MYL7, MYLK3, MYO18B, MYOCD, MYOM1, MYOM2, MYOM3, MYOZ2, MYPN, MYZAP, NDUFS1, NEB,
NEBL, NKX2-5, NPY6RP, NRAP, NRK, NUDT4, OBSCN, PALLD, PALM2AKAP2, PCM1, PDE4DIP, PDK1, PDLIM3, PDLIM5, PGAM2, PGM5, PKP2, PLCL2, PLEKHA7, PLN, POPDC1, POPDC2, PPP1R12B, PPP1R3A, PPP1R3B,
PPP1R3C, PPP2R3A, PRKAA2, PRSS42P, PRSS44P, PTAR1, RALGAPA1, RANBP2, RBM24, RBM5, RGPD6, RHOBTB3, RHOQ, RP11-415I12.2, RP11-58C22.1, RP11-766F14.2, RP11-844P9.2, RPL3L, RYK, RYR2, SCN5A, SERPINA5, SETD7, SH3BGR, SLC25A4,
SLC27A6, SLC41A1, SLC8A1, SLMAP, SMAD4, SMG1, SMPX, SMYD1, SNTA1, SNX13, SORBS1, SORBS2, SPEG, SPG7, SPHKAP, SRL, STYXL2, SVIL, SYNM, SYNPO2L, TACC2, TBC1D8, TBX20, TCAP, TECRL,
TMEM182, TMEM245, TMEM26, TMEM65, TNNC1, TNNI3, TNNI3K, TNNT2, TRDN, TRIM54, TTN, TXLNB, UBR3, UNC45B, USP13, VPS13A, VPS13B, VWA8, WT1, WWP1, XIRP1, XIRP2, XPO4, ZBTB37, ZYG11B
